Organism: Homo sapiens
Source: miEAA, miRTarBase mature

microRNAs (20):
- hsa-miR-6868-5p
- hsa-miR-4720-5p
- hsa-miR-211-5p
- hsa-miR-623
- hsa-miR-5088-3p
- hsa-miR-3126-3p
- hsa-miR-5588-5p
- hsa-miR-4755-5p
- hsa-miR-4642
- hsa-miR-204-5p
- hsa-miR-670-5p
- hsa-miR-124-3p
- hsa-miR-4799-3p
- hsa-miR-6752-3p
- hsa-let-7b-5p
- hsa-miR-5006-3p
- hsa-miR-3128
- hsa-miR-642b-5p
- hsa-miR-6734-3p
- hsa-miR-10b-5p

microRNA set: DPF2
